# chromatin DNA binding (GO:0031490)

Organism: Homo sapiens
Source: miEAA, GO Annotations indirect mature

microRNAs (1061):
hsa-miR-4789-3p, hsa-miR-4779, hsa-miR-27b-3p, hsa-miR-6840-3p, hsa-miR-3614-5p, hsa-miR-595, hsa-miR-590-5p, hsa-miR-185-5p, hsa-miR-6883-5p, hsa-miR-126-5p, hsa-miR-138-2-3p, hsa-miR-7704, hsa-miR-6791-5p, hsa-miR-3162-5p, hsa-miR-219b-3p, hsa-miR-194-3p, hsa-miR-19b-1-5p, hsa-miR-4254, hsa-miR-4534, hsa-miR-4260, hsa-miR-548w, hsa-miR-3133, hsa-miR-331-3p, hsa-miR-6779-5p, hsa-miR-544a,
hsa-miR-7977, hsa-miR-548av-3p, hsa-miR-6867-5p, hsa-miR-3668, hsa-miR-7156-3p, hsa-miR-194-5p, hsa-miR-6887-5p, hsa-miR-6512-5p, hsa-miR-200b-3p, hsa-miR-4270, hsa-miR-539-5p, hsa-miR-1293, hsa-miR-605-3p, hsa-miR-6750-3p, hsa-miR-7159-3p, hsa-miR-8081, hsa-miR-6845-5p, hsa-miR-373-5p, hsa-miR-1909-3p, hsa-miR-196a-5p, hsa-miR-6745, hsa-miR-619-3p, hsa-miR-6880-3p, hsa-miR-1277-5p, hsa-miR-628-3p,
hsa-miR-574-3p, hsa-miR-30e-5p, hsa-miR-6787-5p, hsa-miR-6740-3p, hsa-miR-3663-3p, hsa-miR-4311, hsa-miR-4533, hsa-miR-548ah-3p, hsa-miR-5702, hsa-miR-5047, hsa-miR-670-3p, hsa-miR-571, hsa-miR-8062, hsa-miR-128-2-5p, hsa-miR-4465, hsa-miR-517b-3p, hsa-miR-3154, hsa-miR-6785-5p, hsa-miR-130a-5p, hsa-miR-4528, hsa-miR-92a-3p, hsa-miR-6882-5p, hsa-miR-302e, hsa-miR-4325, hsa-miR-505-3p,
hsa-miR-6503-5p, hsa-miR-328-5p, hsa-miR-126-3p, hsa-miR-4323, hsa-miR-4725-3p, hsa-miR-4762-5p, hsa-miR-153-3p, hsa-miR-4428, hsa-miR-2909, hsa-miR-765, hsa-miR-888-3p, hsa-miR-5010-3p, hsa-miR-1913, hsa-miR-1301-3p, hsa-miR-4292, hsa-miR-6511b-3p, hsa-miR-6815-3p, hsa-miR-517a-3p, hsa-miR-559, hsa-miR-487b-3p, hsa-miR-6789-3p, hsa-miR-6507-3p, hsa-miR-4278, hsa-miR-1266-3p, hsa-miR-1252-3p,
hsa-miR-1185-5p, hsa-miR-26a-5p, hsa-miR-221-5p, hsa-miR-3124-3p, hsa-miR-3660, hsa-miR-6894-5p, hsa-miR-7158-5p, hsa-miR-532-3p, hsa-miR-6764-5p, hsa-miR-664a-3p, hsa-miR-591, hsa-miR-4308, hsa-miR-190a-3p, hsa-miR-98-5p, hsa-miR-4507, hsa-miR-181c-5p, hsa-miR-6795-5p, hsa-miR-31-5p, hsa-miR-4444, hsa-miR-6788-5p, hsa-miR-548j-3p, hsa-miR-127-5p, hsa-miR-136-5p, hsa-miR-4714-3p, hsa-miR-4760-5p,
hsa-miR-1270, hsa-miR-6079, hsa-miR-520b-3p, hsa-miR-497-5p, hsa-miR-4652-5p, hsa-miR-937-5p, hsa-miR-135a-5p, hsa-miR-29a-3p, hsa-miR-486-3p, hsa-miR-6081, hsa-miR-5011-5p, hsa-miR-5681a, hsa-miR-4767, hsa-miR-3605-5p, hsa-miR-4423-3p, hsa-let-7a-5p, hsa-miR-99b-5p, hsa-miR-338-5p, hsa-miR-612, hsa-miR-302c-3p, hsa-miR-155-5p, hsa-miR-6796-5p, hsa-miR-5000-3p, hsa-miR-8073, hsa-miR-99a-5p,
hsa-miR-6077, hsa-miR-326, hsa-miR-3125, hsa-miR-1290, hsa-miR-581, hsa-miR-6849-3p, hsa-miR-8485, hsa-miR-4300, hsa-miR-4303, hsa-miR-3162-3p, hsa-miR-92b-3p, hsa-miR-383-3p, hsa-miR-548ar-3p, hsa-miR-548e-5p, hsa-miR-496, hsa-miR-1321, hsa-miR-130b-3p, hsa-miR-6782-5p, hsa-miR-6841-3p, hsa-miR-6759-5p, hsa-miR-100-5p, hsa-miR-302d-5p, hsa-miR-1252-5p, hsa-miR-3147, hsa-miR-6726-5p,
hsa-miR-6727-3p, hsa-miR-128-3p, hsa-miR-4758-5p, hsa-miR-219a-1-3p, hsa-miR-320a-3p, hsa-miR-889-3p, hsa-miR-23a-3p, hsa-miR-615-3p, hsa-miR-122-5p, hsa-miR-6769b-5p, hsa-miR-6883-3p, hsa-miR-1288-5p, hsa-miR-589-5p, hsa-miR-1912-3p, hsa-miR-520d-3p, hsa-miR-6835-5p, hsa-miR-6780b-5p, hsa-miR-6510-5p, hsa-miR-620, hsa-miR-3620-3p, hsa-miR-4769-5p, hsa-miR-548x-3p, hsa-miR-147a, hsa-miR-454-5p, hsa-miR-4491,
hsa-miR-5007-5p, hsa-miR-7850-5p, hsa-miR-4674, hsa-miR-4728-3p, hsa-miR-4492, hsa-miR-5571-5p, hsa-miR-584-3p, hsa-miR-6826-3p, hsa-miR-5585-3p, hsa-miR-6875-3p, hsa-miR-27a-5p, hsa-miR-5699-5p, hsa-miR-548d-5p, hsa-miR-214-5p, hsa-miR-23c, hsa-miR-381-5p, hsa-miR-6859-3p, hsa-miR-8066, hsa-miR-6729-3p, hsa-miR-193a-3p, hsa-miR-4648, hsa-miR-6515-5p, hsa-miR-4322, hsa-miR-552-5p, hsa-miR-302b-5p,
hsa-miR-4505, hsa-miR-15b-3p, hsa-miR-6859-5p, hsa-miR-4501, hsa-miR-6847-3p, hsa-miR-186-5p, hsa-miR-4436a, hsa-miR-3919, hsa-miR-4747-5p, hsa-miR-296-3p, hsa-miR-6129, hsa-miR-525-5p, hsa-miR-498-5p, hsa-miR-3680-3p, hsa-miR-3134, hsa-miR-3921, hsa-miR-4433b-5p, hsa-miR-30c-2-3p, hsa-miR-5582-5p, hsa-miR-548h-5p, hsa-miR-6501-5p, hsa-miR-15a-5p, hsa-miR-4466, hsa-miR-663a, hsa-miR-5582-3p,
hsa-miR-6865-5p, hsa-miR-6165, hsa-miR-6784-3p, hsa-miR-1180-5p, hsa-miR-4435, hsa-miR-1297, hsa-miR-6780a-5p, hsa-miR-222-3p, hsa-miR-548b-5p, hsa-miR-181b-5p, hsa-miR-762, hsa-miR-519a-3p, hsa-miR-128-1-5p, hsa-miR-4494, hsa-miR-6828-5p, hsa-miR-200b-5p, hsa-miR-1183, hsa-miR-4635, hsa-miR-4296, hsa-miR-5692c, hsa-miR-425-3p, hsa-miR-450b-3p, hsa-miR-3648, hsa-miR-6797-5p, hsa-miR-29b-1-5p,
hsa-miR-365a-5p, hsa-miR-4778-3p, hsa-miR-149-3p, hsa-miR-4795-5p, hsa-miR-3662, hsa-miR-6516-5p, hsa-miR-4433a-3p, hsa-miR-130b-5p, hsa-miR-29b-3p, hsa-miR-548au-5p, hsa-miR-578, hsa-miR-5004-3p, hsa-miR-5007-3p, hsa-miR-6789-5p, hsa-miR-203b-3p, hsa-miR-96-5p, hsa-miR-548aj-3p, hsa-miR-4786-3p, hsa-miR-519b-3p, hsa-miR-548z, hsa-miR-6786-5p, hsa-miR-30e-3p, hsa-miR-329-3p, hsa-miR-32-3p, hsa-miR-6513-5p,
hsa-miR-1286, hsa-miR-4490, hsa-miR-4768-5p, hsa-miR-4529-5p, hsa-miR-4275, hsa-miR-6716-5p, hsa-miR-504-3p, hsa-miR-519d-3p, hsa-miR-130a-3p, hsa-miR-6829-5p, hsa-miR-4659a-5p, hsa-miR-3679-5p, hsa-miR-378g, hsa-miR-2392, hsa-miR-8082, hsa-miR-3145-3p, hsa-miR-301a-5p, hsa-miR-4268, hsa-miR-6771-5p, hsa-miR-6792-5p, hsa-miR-520h, hsa-miR-92a-2-5p, hsa-miR-323b-5p, hsa-miR-30a-3p, hsa-miR-519e-3p,
hsa-miR-6799-5p, hsa-miR-526b-3p, hsa-miR-548bb-5p, hsa-miR-6807-5p, hsa-miR-6783-5p, hsa-miR-1-3p, hsa-miR-8086, hsa-miR-548t-5p, hsa-miR-410-5p, hsa-miR-3609, hsa-miR-8079, hsa-miR-34a-3p, hsa-miR-23b-5p, hsa-miR-4756-5p, hsa-miR-4447, hsa-miR-4536-3p, hsa-miR-181a-5p, hsa-miR-6871-3p, hsa-miR-608, hsa-miR-597-3p, hsa-miR-4728-5p, hsa-miR-4269, hsa-miR-4271, hsa-miR-4749-3p, hsa-miR-3689c,
hsa-miR-544b, hsa-miR-6722-3p, hsa-miR-449c-3p, hsa-miR-339-5p, hsa-miR-6777-5p, hsa-miR-150-5p, hsa-miR-302d-3p, hsa-miR-4526, hsa-miR-3135b, hsa-miR-520a-3p, hsa-miR-543, hsa-miR-6766-5p, hsa-miR-501-5p, hsa-miR-6778-5p, hsa-miR-877-3p, hsa-miR-3151-5p, hsa-miR-423-5p, hsa-miR-373-3p, hsa-miR-3940-5p, hsa-miR-93-5p, hsa-miR-4804-3p, hsa-miR-6782-3p, hsa-miR-6885-3p, hsa-miR-5698, hsa-miR-6734-5p,
hsa-miR-7847-3p, hsa-let-7c-3p, hsa-miR-655-5p, hsa-miR-874-3p, hsa-miR-372-3p, hsa-miR-718, hsa-miR-10b-3p, hsa-miR-331-5p, hsa-miR-873-5p, hsa-miR-5579-3p, hsa-miR-483-3p, hsa-miR-6824-5p, hsa-miR-6754-5p, hsa-miR-4722-3p, hsa-miR-3138, hsa-miR-17-5p, hsa-miR-6848-3p, hsa-miR-759, hsa-miR-4657, hsa-miR-6852-5p, hsa-miR-744-5p, hsa-miR-5100, hsa-miR-548ae-3p, hsa-miR-548j-5p, hsa-miR-371b-3p,
hsa-miR-5590-5p, hsa-miR-142-3p, hsa-miR-3973, hsa-miR-5692b, hsa-miR-515-5p, hsa-miR-3178, hsa-miR-5695, hsa-miR-3155a, hsa-miR-526b-5p, hsa-miR-320e, hsa-miR-30c-5p, hsa-miR-146a-5p, hsa-miR-6833-3p, hsa-miR-1207-5p, hsa-miR-9-5p, hsa-miR-152-3p, hsa-miR-23b-3p, hsa-miR-3121-3p, hsa-miR-124-3p, hsa-miR-106b-5p, hsa-miR-429, hsa-miR-539-3p, hsa-miR-6506-5p, hsa-miR-3146, hsa-miR-26b-5p,
hsa-miR-450a-2-3p, hsa-miR-7151-3p, hsa-miR-877-5p, hsa-miR-1245a, hsa-miR-503-5p, hsa-miR-6747-3p, hsa-miR-4746-5p, hsa-miR-137-3p, hsa-miR-329-5p, hsa-miR-1915-5p, hsa-miR-6878-5p, hsa-miR-192-5p, hsa-miR-1199-5p, hsa-miR-4677-3p, hsa-miR-219a-2-3p, hsa-miR-7843-3p, hsa-miR-19a-3p, hsa-miR-3622a-3p, hsa-miR-6776-3p, hsa-miR-6514-3p, hsa-miR-4720-3p, hsa-miR-7703, hsa-miR-30d-3p, hsa-miR-631, hsa-miR-8085,
hsa-miR-8052, hsa-miR-548az-5p, hsa-miR-4772-5p, hsa-miR-4441, hsa-miR-302a-3p, hsa-miR-6811-3p, hsa-miR-361-5p, hsa-miR-6876-5p, hsa-miR-6848-5p, hsa-miR-548ap-5p, hsa-miR-520c-3p, hsa-miR-642b-3p, hsa-miR-5581-3p, hsa-miR-4437, hsa-miR-574-5p, hsa-miR-25-3p, hsa-miR-6818-5p, hsa-miR-4520-3p, hsa-miR-6509-5p, hsa-miR-3942-3p, hsa-miR-4264, hsa-miR-7154-3p, hsa-miR-7843-5p, hsa-miR-3195, hsa-miR-4723-3p,
hsa-miR-1911-3p, hsa-miR-98-3p, hsa-miR-510-5p, hsa-miR-3925-3p, hsa-miR-7844-5p, hsa-miR-6838-5p, hsa-miR-3183, hsa-miR-8070, hsa-miR-4463, hsa-miR-615-5p, hsa-miR-378a-5p, hsa-miR-592, hsa-miR-4663, hsa-miR-5692a, hsa-miR-4795-3p, hsa-miR-141-5p, hsa-miR-27a-3p, hsa-miR-6769b-3p, hsa-miR-3123, hsa-miR-6090, hsa-miR-325, hsa-miR-2114-5p, hsa-miR-4775, hsa-miR-6838-3p, hsa-miR-383-5p,
hsa-miR-28-3p, hsa-miR-766-5p, hsa-miR-548ay-5p, hsa-miR-125a-3p, hsa-miR-7109-5p, hsa-miR-941, hsa-miR-1276, hsa-miR-1179, hsa-miR-1224-5p, hsa-miR-875-3p, hsa-miR-214-3p, hsa-miR-6760-5p, hsa-miR-323a-3p, hsa-miR-4524b-5p, hsa-miR-3689b-3p, hsa-miR-372-5p, hsa-miR-5089-5p, hsa-miR-371b-5p, hsa-miR-513c-5p, hsa-miR-3074-3p, hsa-miR-4706, hsa-miR-205-5p, hsa-miR-654-3p, hsa-miR-5571-3p, hsa-miR-371a-5p,
hsa-miR-548e-3p, hsa-miR-135a-3p, hsa-miR-3915, hsa-miR-146a-3p, hsa-miR-6511a-3p, hsa-miR-4684-5p, hsa-miR-4800-5p, hsa-miR-1298-3p, hsa-miR-548c-3p, hsa-miR-4297, hsa-miR-3945, hsa-miR-1298-5p, hsa-miR-143-5p, hsa-miR-3622a-5p, hsa-miR-21-5p, hsa-miR-507, hsa-miR-8055, hsa-miR-6808-5p, hsa-miR-17-3p, hsa-miR-6841-5p, hsa-miR-2115-5p, hsa-miR-4476, hsa-miR-3179, hsa-miR-4516, hsa-miR-29a-5p,
hsa-miR-548h-3p, hsa-miR-185-3p, hsa-miR-548f-3p, hsa-miR-4634, hsa-miR-3652, hsa-miR-6872-3p, hsa-miR-302b-3p, hsa-miR-645, hsa-miR-769-3p, hsa-miR-3692-3p, hsa-miR-3689a-3p, hsa-miR-6843-3p, hsa-miR-1305, hsa-miR-4510, hsa-miR-583, hsa-miR-30d-5p, hsa-miR-200c-3p, hsa-miR-2117, hsa-miR-627-5p, hsa-miR-500b-3p, hsa-miR-4632-5p, hsa-miR-218-5p, hsa-miR-920, hsa-miR-1203, hsa-miR-4678,
hsa-miR-148b-3p, hsa-miR-206, hsa-miR-760, hsa-miR-3611, hsa-miR-484, hsa-miR-548av-5p, hsa-miR-6851-5p, hsa-miR-922, hsa-miR-7153-5p, hsa-miR-4524a-3p, hsa-miR-519c-3p, hsa-miR-7973, hsa-miR-6891-5p, hsa-miR-3187-5p, hsa-miR-514b-5p, hsa-miR-6086, hsa-miR-5572, hsa-miR-520g-3p, hsa-miR-4425, hsa-miR-3160-3p, hsa-miR-203a-3p, hsa-miR-1227-5p, hsa-miR-152-5p, hsa-miR-3161, hsa-miR-548aq-5p,
hsa-miR-19b-2-5p, hsa-miR-4709-3p, hsa-miR-140-3p, hsa-miR-1197, hsa-miR-764, hsa-miR-4262, hsa-miR-8069, hsa-miR-6822-3p, hsa-miR-125a-5p, hsa-miR-1538, hsa-miR-1295b-5p, hsa-miR-4763-3p, hsa-miR-335-5p, hsa-miR-6835-3p, hsa-miR-384, hsa-miR-129-5p, hsa-miR-597-5p, hsa-miR-616-5p, hsa-miR-3929, hsa-miR-30a-5p, hsa-miR-1205, hsa-miR-195-5p, hsa-miR-3191-5p, hsa-miR-1224-3p, hsa-miR-675-5p,
hsa-miR-744-3p, hsa-miR-324-5p, hsa-miR-6132, hsa-miR-6839-3p, hsa-miR-4423-5p, hsa-miR-548g-3p, hsa-miR-3922-5p, hsa-miR-4328, hsa-miR-142-5p, hsa-miR-6834-5p, hsa-miR-424-5p, hsa-miR-590-3p, hsa-miR-4517, hsa-miR-7158-3p, hsa-miR-614, hsa-miR-3944-5p, hsa-miR-6505-3p, hsa-miR-138-5p, hsa-miR-140-5p, hsa-miR-6826-5p, hsa-miR-4430, hsa-miR-5192, hsa-miR-320c, hsa-miR-1260a, hsa-miR-5583-5p,
hsa-miR-1908-5p, hsa-miR-198, hsa-miR-8077, hsa-miR-1267, hsa-miR-6809-3p, hsa-miR-217-5p, hsa-miR-4485-5p, hsa-miR-940, hsa-miR-5194, hsa-miR-3163, hsa-miR-494-5p, hsa-miR-3150b-3p, hsa-miR-519d-5p, hsa-miR-3913-5p, hsa-miR-4479, hsa-miR-1-5p, hsa-miR-6728-5p, hsa-miR-2277-5p, hsa-miR-3654, hsa-miR-208a-5p, hsa-miR-548am-3p, hsa-miR-6879-5p, hsa-miR-587, hsa-miR-3185, hsa-miR-4478,
hsa-miR-135b-5p, hsa-miR-548c-5p, hsa-miR-6834-3p, hsa-miR-6768-3p, hsa-miR-5590-3p, hsa-miR-4283, hsa-miR-4514, hsa-miR-6890-3p, hsa-miR-149-5p, hsa-miR-148a-3p, hsa-miR-513a-3p, hsa-miR-2681-5p, hsa-miR-3606-3p, hsa-miR-4530, hsa-miR-548o-5p, hsa-miR-6746-5p, hsa-miR-5581-5p, hsa-miR-4711-3p, hsa-miR-3615, hsa-miR-200a-3p, hsa-miR-8054, hsa-miR-20a-5p, hsa-miR-200a-5p, hsa-miR-101-3p, hsa-miR-107,
hsa-miR-766-3p, hsa-miR-6858-5p, hsa-miR-6134, hsa-miR-6770-5p, hsa-miR-1233-5p, hsa-miR-3199, hsa-miR-6783-3p, hsa-miR-6133, hsa-miR-362-3p, hsa-miR-3148, hsa-miR-548a-5p, hsa-miR-3663-5p, hsa-miR-4527, hsa-miR-1200, hsa-miR-3175, hsa-miR-6870-3p, hsa-miR-15b-5p, hsa-let-7b-5p, hsa-miR-363-5p, hsa-miR-551b-5p, hsa-miR-4662b, hsa-miR-618, hsa-miR-580-3p, hsa-miR-7162-3p, hsa-miR-7112-5p,
hsa-miR-4765, hsa-miR-548as-5p, hsa-miR-3155b, hsa-let-7f-1-3p, hsa-miR-6873-5p, hsa-miR-3942-5p, hsa-miR-4265, hsa-miR-548a-3p, hsa-miR-548ad-5p, hsa-miR-935, hsa-miR-1539, hsa-miR-6837-5p, hsa-let-7c-5p, hsa-miR-6735-5p, hsa-miR-4739, hsa-miR-6836-5p, hsa-miR-4742-5p, hsa-miR-802, hsa-miR-1587, hsa-miR-1976, hsa-miR-626, hsa-miR-3143, hsa-miR-208b-5p, hsa-miR-144-3p, hsa-let-7a-3p,
hsa-miR-299-5p, hsa-miR-2113, hsa-miR-6889-5p, hsa-miR-5683, hsa-miR-20b-5p, hsa-miR-708-5p, hsa-miR-1245b-3p, hsa-miR-4305, hsa-miR-199a-5p, hsa-miR-1303, hsa-miR-4753-3p, hsa-miR-4776-5p, hsa-miR-4641, hsa-miR-146b-5p, hsa-miR-4324, hsa-miR-4654, hsa-miR-4261, hsa-miR-548ac, hsa-miR-4784, hsa-miR-646, hsa-miR-374a-5p, hsa-miR-642b-5p, hsa-miR-4481, hsa-miR-3122, hsa-miR-6823-5p,
hsa-miR-216a-3p, hsa-miR-6069, hsa-miR-555, hsa-miR-4468, hsa-miR-450a-1-3p, hsa-miR-4436b-3p, hsa-miR-21-3p, hsa-miR-769-5p, hsa-miR-4531, hsa-miR-124-5p, hsa-miR-3934-5p, hsa-miR-5196-5p, hsa-miR-210-5p, hsa-miR-1226-5p, hsa-miR-23a-5p, hsa-miR-513b-3p, hsa-miR-7975, hsa-miR-601, hsa-miR-4660, hsa-miR-6832-3p, hsa-miR-146b-3p, hsa-miR-301b-5p, hsa-miR-6748-5p, hsa-miR-340-3p, hsa-miR-627-3p,
hsa-miR-4703-5p, hsa-miR-3678-3p, hsa-miR-141-3p, hsa-miR-4737, hsa-miR-3173-3p, hsa-miR-548k, hsa-miR-4731-5p, hsa-miR-6860, hsa-miR-6738-5p, hsa-miR-375-3p, hsa-miR-410-3p, hsa-miR-34a-5p, hsa-miR-4722-5p, hsa-miR-887-5p, hsa-miR-6893-5p, hsa-miR-5589-5p, hsa-miR-421, hsa-miR-6721-5p, hsa-miR-548az-3p, hsa-miR-3940-3p, hsa-miR-4689, hsa-miR-6720-5p, hsa-miR-33a-3p, hsa-let-7f-2-3p, hsa-miR-5093,
hsa-let-7b-3p, hsa-miR-340-5p, hsa-miR-1226-3p, hsa-miR-4789-5p, hsa-miR-193b-3p, hsa-miR-3679-3p, hsa-miR-7-5p, hsa-miR-5680, hsa-miR-197-3p, hsa-miR-6500-3p, hsa-miR-450b-5p, hsa-miR-181d-5p, hsa-miR-6505-5p, hsa-miR-942-5p, hsa-miR-7110-3p, hsa-miR-6083, hsa-miR-619-5p, hsa-miR-18a-3p, hsa-miR-629-5p, hsa-miR-3613-3p, hsa-miR-4756-3p, hsa-miR-4515, hsa-miR-548ak, hsa-miR-6755-5p, hsa-miR-3927-5p,
hsa-miR-3661, hsa-miR-423-3p, hsa-miR-6884-3p, hsa-miR-100-3p, hsa-miR-7160-5p, hsa-miR-6131, hsa-miR-6731-5p, hsa-miR-517c-3p, hsa-miR-30b-5p, hsa-miR-367-5p, hsa-miR-1260b, hsa-miR-5591-5p, hsa-miR-5703, hsa-miR-520e-3p, hsa-miR-6730-3p, hsa-miR-4761-3p, hsa-miR-4524b-3p, hsa-miR-4489, hsa-miR-1914-3p, hsa-miR-1251-5p, hsa-miR-4766-5p, hsa-miR-634, hsa-miR-8064, hsa-miR-34c-3p, hsa-miR-4498,
hsa-miR-6512-3p, hsa-miR-455-3p, hsa-miR-520a-5p, hsa-miR-6127, hsa-miR-2467-3p, hsa-miR-302c-5p, hsa-miR-221-3p, hsa-miR-493-3p, hsa-miR-4692, hsa-miR-5693, hsa-miR-9500, hsa-miR-19b-3p, hsa-miR-365b-5p, hsa-miR-1261, hsa-miR-513c-3p, hsa-miR-665, hsa-miR-548l, hsa-miR-603, hsa-miR-485-5p, hsa-miR-1249-5p, hsa-miR-6769a-5p, hsa-miR-671-5p, hsa-miR-4279, hsa-miR-6866-5p, hsa-miR-1285-3p,
hsa-miR-4749-5p, hsa-miR-3928-3p, hsa-miR-3184-5p, hsa-miR-4434, hsa-miR-6084, hsa-miR-4659b-5p, hsa-miR-93-3p, hsa-miR-5787, hsa-miR-605-5p, hsa-miR-3158-5p, hsa-miR-4726-3p, hsa-miR-6865-3p, hsa-miR-6885-5p, hsa-miR-5094, hsa-miR-103a-3p, hsa-miR-1178-3p, hsa-miR-223-3p, hsa-miR-16-5p, hsa-miR-4651, hsa-miR-1915-3p, hsa-miR-4776-3p, hsa-miR-3681-3p, hsa-miR-1296-3p, hsa-miR-1234-3p, hsa-miR-182-5p,
hsa-miR-1273h-5p, hsa-miR-1228-3p, hsa-miR-1184, hsa-miR-19a-5p, hsa-miR-577, hsa-miR-7114-3p, hsa-miR-374b-3p, hsa-miR-3620-5p, hsa-miR-4638-3p, hsa-miR-652-3p, hsa-miR-6862-3p, hsa-miR-4483, hsa-miR-1229-3p, hsa-miR-3167, hsa-miR-4277, hsa-miR-6825-5p, hsa-miR-4433a-5p, hsa-miR-4668-5p, hsa-miR-548ab, hsa-miR-676-5p, hsa-miR-548n, hsa-miR-502-5p, hsa-miR-6756-5p, hsa-miR-3941, hsa-miR-3622b-3p,
hsa-miR-337-3p, hsa-miR-505-5p, hsa-miR-29c-3p, hsa-miR-4263, hsa-miR-4753-5p, hsa-miR-4700-3p, hsa-miR-18b-3p, hsa-miR-6732-3p, hsa-miR-599, hsa-miR-1236-3p, hsa-miR-876-5p, hsa-miR-6815-5p, hsa-miR-3689d, hsa-miR-1180-3p, hsa-miR-4797-5p, hsa-miR-5189-5p, hsa-miR-519e-5p, hsa-miR-1264, hsa-miR-548d-3p, hsa-miR-4433b-3p, hsa-miR-3202, hsa-miR-376a-5p, hsa-miR-3714, hsa-miR-1185-2-3p, hsa-miR-517-5p,
hsa-miR-4669, hsa-miR-3924, hsa-miR-767-5p, hsa-miR-32-5p, hsa-miR-4797-3p, hsa-miR-613, hsa-miR-548ah-5p, hsa-miR-7152-3p, hsa-miR-4647, hsa-miR-5689, hsa-miR-4472, hsa-miR-548am-5p, hsa-miR-4733-3p, hsa-miR-6757-3p, hsa-miR-188-3p, hsa-miR-548aq-3p, hsa-miR-6719-3p, hsa-miR-4685-5p, hsa-miR-6499-3p, hsa-miR-4438, hsa-miR-5193, hsa-miR-16-1-3p, hsa-miR-188-5p, hsa-miR-153-5p, hsa-miR-8057,
hsa-miR-515-3p, hsa-miR-4426, hsa-miR-101-5p, hsa-miR-548ar-5p, hsa-miR-485-3p, hsa-miR-548i, hsa-miR-33b-3p, hsa-miR-30b-3p, hsa-miR-6876-3p, hsa-miR-4486, hsa-miR-377-5p, hsa-miR-324-3p, hsa-miR-6846-3p, hsa-miR-342-5p, hsa-miR-660-3p, hsa-miR-7515, hsa-miR-8061, hsa-miR-4653-5p, hsa-miR-30c-1-3p, hsa-miR-3129-3p, hsa-miR-5001-5p, hsa-miR-548ae-5p, hsa-miR-6808-3p, hsa-miR-1181, hsa-miR-4750-3p,
hsa-miR-6805-5p, hsa-miR-7113-5p, hsa-miR-4524a-5p, hsa-let-7e-5p, hsa-miR-125b-5p, hsa-miR-106a-5p, hsa-miR-6845-3p, hsa-miR-1238-5p, hsa-miR-3619-3p, hsa-miR-6751-3p, hsa-miR-6715b-5p, hsa-miR-642a-3p, hsa-miR-1343-3p, hsa-miR-145-3p, hsa-miR-548y, hsa-miR-3685, hsa-miR-6793-3p, hsa-miR-6846-5p, hsa-miR-4745-5p, hsa-let-7g-3p, hsa-miR-4745-3p, hsa-miR-548bb-3p, hsa-miR-7106-5p, hsa-miR-942-3p, hsa-miR-6804-5p,
hsa-miR-6130, hsa-miR-621, hsa-miR-509-3p, hsa-miR-5681b, hsa-miR-6762-5p, hsa-miR-557, hsa-miR-95-5p, hsa-miR-3916, hsa-miR-6762-3p, hsa-miR-5586-3p, hsa-miR-1185-1-3p
